Organism: Homo sapiens
Source: Harmonizome dataset Tabula Sapiens Gene-Cell Associations
Set type: cell type
Association: gene-cell type associations by differential expression of gene across cell types
Measurement: gene expression by RNA-seq

Genes (100):
HERC5 ANKRD55 TCF7 FBXL14 IPCEF1 TNFSF8 CTLA4 CD69 ERCC5 ZNF862 ATG9B PNMA5 LEF1 AP3M2 SLAMF6 ADPRM TXK KCNA3 SARAF ITK CA5B TSC22D3 MAD1L1 ZNF831 CAMK4
GCNT4 PIK3IP1 BATF FXYD7 FBLN7 ATP6V0C RTKN2 THEM4 CCNH STK4 CDKN1B LDLRAP1 TESPA1 CD3E CCND3 INPP4B LCK TRABD2A BTG1 SEMA4D EPB41 ZFP36L2 LEPROTL1 TAGAP CITED2
FXYD5 PTGER4 NBPF15 SDR42E2 CASS4 CD200R1 SCML4 ANXA2R RCAN3 ZC3H11A DUSP2 IKZF1 PPP1R2 NCK2 SLC26A5 MORC1 ZGPAT TIGIT PPP2R5C CD226 ACAP1 ARHGAP15 ZNF10 GRAP2 LRCH4
SESN1 RAPGEF6 LMBR1 SOCS1 ZNF101 LIN37 BCL11B CD247 TBCC SUPT4H1 CYTIP EVL TSPYL2 DGKA SKAP1 PYHIN1 ETS1 ZAP70 RAB43 CD40LG SELL CXCR4 DENND2D KIF21B IL7R

Gene list: Lymph_Node-t cell
t cell from lymph node associated with CL_0000084 (Tabula Sapiens)
